# miR-455-3p.1 (seed CAGUCCA)

Organism: Homo sapiens
Source: TargetScanHuman 8.0
Method: default predictions from seed matches in 3' UTRs; a lower score predicts stronger repression

Members: hsa-miR-455-3p.1 GCAGUCCAUGGGCAUAUACAC

Cumulative weighted context++ score -0.4 or lower (29):
- AC106873.4
- BCL2L12 (BCL2 like 12)
- BUD13 (BUD13 spliceosome associated protein)
- C3orf38 (chromosome 3 open reading frame 38)
- CCNH (cyclin H)
- CUL3 (cullin 3)
- DYNLL1 (dynein light chain LC8-type 1)
- EID1 (EP300 interacting inhibitor of differentiation 1)
- FABP4 (fatty acid binding protein 4)
- GABARAPL2 (GABA type A receptor associated protein like 2)
- GNPNAT1 (glucosamine-phosphate N-acetyltransferase 1)
- HM13 (histocompatibility minor 13)
- HOXC4 (homeobox C4)
- JTB (jumping translocation breakpoint)
- KCNJ13 (potassium inwardly rectifying channel subfamily J member 13)
- MSANTD3-TMEFF1 (MSANTD3-TMEFF1 readthrough)
- MUC19 (mucin 19, oligomeric (gene/pseudogene))
- NFIB (nuclear factor I B)
- PAX6 (paired box 6)
- PRKAB2 (protein kinase AMP-activated non-catalytic subunit beta 2)
- RARB (retinoic acid receptor beta)
- RTN4 (reticulon 4)
- SLC25A3 (solute carrier family 25 member 3)
- STK17B (serine/threonine kinase 17b)
- SUV39H1 (SUV39H1 histone lysine methyltransferase)
- TMEFF1 (transmembrane protein with EGF like and two follistatin like domains 1)
- TSPAN18 (tetraspanin 18)
- TTK (TTK protein kinase)
- UBE2Q2 (ubiquitin conjugating enzyme E2 Q2)

Score from -0.4 to -0.2 (118):
- PPFIA3 (PPFI scaffold protein A3)
- PNCK (pregnancy up-regulated nonubiquitous CaM kinase)
- TIGIT (T cell immunoreceptor with Ig and ITIM domains)
- SLC39A14 (solute carrier family 39 member 14)
- FBXO42 (F-box protein 42)
- ZBTB18 (zinc finger and BTB domain containing 18)
- MINDY1 (MINDY lysine 48 deubiquitinase 1)
- KPNA3 (karyopherin subunit alpha 3)
- SPATA2 (spermatogenesis associated 2)
- MAF (MAF bZIP transcription factor)
- CHEK2 (checkpoint kinase 2)
- TPT1 (tumor protein, translationally-controlled 1)
- ZFP36L1 (ZFP36 like 1 zinc finger CCCH-type)
- MBOAT1 (membrane bound glycerophospholipid O-acyltransferase 1)
- GAL3ST4 (galactose-3-O-sulfotransferase 4)
- SLC35F1 (solute carrier family 35 member F1)
- KLK12 (kallikrein related peptidase 12)
- DNAJB1 (DnaJ heat shock protein family (Hsp40) member B1)
- PSME3 (proteasome activator subunit 3)
- SOX12 (SRY-box transcription factor 12)
- DLG4 (discs large MAGUK scaffold protein 4)
- ESCO1 (establishment of sister chromatid cohesion N-acetyltransferase 1)
- CD80 (CD80 molecule)
- INTS13 (integrator complex subunit 13)
- ID2 (inhibitor of DNA binding 2)
- ANAPC7 (anaphase promoting complex subunit 7)
- SCYL1 (SCY1 like pseudokinase 1)
- TARDBP (TAR DNA binding protein)
- PRELID2 (PRELI domain containing 2)
- FGF7 (fibroblast growth factor 7)
- MIF4GD (MIF4G domain containing)
- CDC42SE1 (CDC42 small effector 1)
- CAMK2N1 (calcium/calmodulin dependent protein kinase II inhibitor 1)
- HAS2 (hyaluronan synthase 2)
- ZNF24 (zinc finger protein 24)
- BAAT (bile acid-CoA:amino acid N-acyltransferase)
- ITGB1 (integrin subunit beta 1)
- PGAP3 (post-GPI attachment to proteins phospholipase 3)
- CDK19 (cyclin dependent kinase 19)
- PPP2CB (protein phosphatase 2 catalytic subunit beta)
- HAGH (hydroxyacylglutathione hydrolase)
- GJD2 (gap junction protein delta 2)
- TRAPPC8 (trafficking protein particle complex subunit 8)
- COLEC12 (collectin subfamily member 12)
- DYNLL2 (dynein light chain LC8-type 2)
- RNF152 (ring finger protein 152)
- HDAC2 (histone deacetylase 2)
- CALR (calreticulin)
- POU3F3 (POU class 3 homeobox 3)
- RNF24 (ring finger protein 24)
- C8orf44-SGK3 (C8orf44-SGK3 readthrough)
- NLN (neurolysin)
- LPAR2 (lysophosphatidic acid receptor 2)
- RP11-122A3.2
- PNPLA6 (patatin like domain 6, lysophospholipase)
- TXLNG (taxilin gamma)
- PAQR8 (progestin and adipoQ receptor family member 8)
- DLD (dihydrolipoamide dehydrogenase)
- RTCB (RNA 2',3'-cyclic phosphate and 5'-OH ligase)
- SMAD2 (SMAD family member 2)
- FAM168B (family with sequence similarity 168 member B)
- ARX (aristaless related homeobox)
- C1RL (complement C1r subcomponent like)
- FMNL2 (formin like 2)
- MEPCE (methylphosphate capping enzyme)
- PPP1R27 (protein phosphatase 1 regulatory subunit 27)
- GNL1 (G protein nucleolar 1)
- ARFGAP2 (ARF GTPase activating protein 2)
- STRADB (STE20 related adaptor beta)
- VSNL1 (visinin like 1)
- UQCC6 (ubiquinol-cytochrome c reductase complex assembly factor 6)
- OTUD7B (OTU deubiquitinase 7B)
- KIF5A (kinesin family member 5A)
- CLTC (clathrin heavy chain)
- LHX2 (LIM homeobox 2)
- SCN2B (sodium voltage-gated channel beta subunit 2)
- EMSY (EMSY transcriptional repressor, BRCA2 interacting)
- MOSPD1 (motile sperm domain containing 1)
- ADORA2A (adenosine A2a receptor)
- CNOT6 (CCR4-NOT transcription complex subunit 6)
- ANGEL2 (angel homolog 2)
- EI24 (EI24 autophagy associated transmembrane protein)
- H2AX (H2A.X variant histone)
- HAPSTR1 (HUWE1 associated protein modifying stress responses)
- PHF6 (PHD finger protein 6)
- NFKBID (NFKB inhibitor delta)
- AGO4 (argonaute RISC component 4)
- TAFAZZIN (tafazzin, phospholipid-lysophospholipid transacylase)
- HIF1AN (hypoxia inducible factor 1 subunit alpha inhibitor)
- SEC62 (SEC62 preprotein translocation factor)
- SELENOW (selenoprotein W)
- FZD10 (frizzled class receptor 10)
- KRTAP17-1 (keratin associated protein 17-1)
- H2AZ1 (H2A.Z variant histone 1)
- DCUN1D1 (defective in cullin neddylation 1 domain containing 1)
- LHX8 (LIM homeobox 8)
- PUM2 (pumilio RNA binding family member 2)
- HSF1 (heat shock transcription factor 1)
- RAB30 (RAB30, member RAS oncogene family)
- VEGFC (vascular endothelial growth factor C)
- FOSB (FosB proto-oncogene, AP-1 transcription factor subunit)
- ELF3 (E74 like ETS transcription factor 3)
- ANP32B (acidic nuclear phosphoprotein 32 family member B)
- GRSF1 (G-rich RNA sequence binding factor 1)
- TFAP2A (transcription factor AP-2 alpha)
- CLDN4 (claudin 4)
- ACAN (aggrecan)
- DIP2A (DIP2 acetate--CoA ligase A)
- MFSD2A (MFSD2 lysolipid transporter A, lysophospholipid)
- PPP2R2A (protein phosphatase 2 regulatory subunit Balpha)
- NR2F1 (nuclear receptor subfamily 2 group F member 1)
- SALL1 (spalt like transcription factor 1)
- SGK3 (serum/glucocorticoid regulated kinase family member 3)
- HDIP1 (HDAC and MIER1 interacting protein 1)
- SUGP1 (SURP and G-patch domain containing 1)
- SSR1 (signal sequence receptor subunit 1)
- PCBP2 (poly(rC) binding protein 2)
- NR2F2 (nuclear receptor subfamily 2 group F member 2)

Score weaker than -0.2, or not scored (253):
AAK1, ABCF3, ABL1, ACACB, ACTR10, ACVR2B, ADGRL2, AGO1, AHSA2P, APH1A, ARHGAP19-SLIT1, ARHGAP32, ARHGAP35, ARIH1, ARMC8, ARPC2, ATP2B1, ATP8A2, ATXN7L3, AUTS2, AZIN1, B3GAT1, BCL2L2, BMP2, BMPR1A,
BMPR2, BNC2, BRPF1, BRWD1, BTG2, C6orf132, CACNA2D2, CACUL1, CAD, CBLN2, CCDC85C, CD93, CDC37L1, CDK17, CDON, CELSR3, CERS4, CHRDL1, CHST11, CLVS2, CNBP, COPS7B, CPNE4, CREB3L3, CREBZF,
CSDE1, CSNK1A1, CSRNP1, CTDSPL2, CYB561D1, DENND5A, DGKH, DLG3, DMWD, DNMT3A, DPP8, DRP2, DYRK2, EARS2, EEF2K, EIF4E, EPM2AIP1, ETV1, ETV6, FAM53C, FBXL15, FBXL19, FBXL20, FBXO45, FLNB,
FNDC5, FRYL, GABBR2, GALNT7, GATAD2A, GPD2, GRB10, GRIK2, GRIK3, GTPBP1, HDX, HERPUD1, HEYL, HOXB5, HSPBAP1, HTRA3, IL1RAPL1, IL7R, INTS3, IPMK, IQGAP1, JOSD1, JPT1, KALRN, KCND1,
KCNJ4, KCNMB3, KLHL24, KLKB1, KMT2A, KMT2C, KPNA1, LCOR, LENG8, LRRC75A, LTBP4, LYPD3, LYSMD4, MAP3K1, MDN1, METTL15, METTL8, MFAP2, MGA, MPP2, MSH6, MTF1, MTMR6, MYO6, MYPN,
NAA30, NDC1, NECAB3, NEK8, NIPBL, NPAS1, NPEPPS, NRXN1, NTNG1, NUP153, NUP50, OSBPL8, OTP, OTUD7A, PAK2, PDE3B, PHC2, PIK3R1, PIP4K2C, PLAGL2, PLEKHA3, PLEKHG3, PPP1R10, PPP1R9B, PPP2R5E,
PRR19, PRSS8, PTK2B, PTPN9, PTPRR, PWWP2A, RAB35, RBPJ, RBPMS2, RCC2, RER1, RERE, RGP1, RICTOR, RIMS3, RNF121, RNF185, ROBO1, RP11-766F14.2, RP11-770J1.4, RPS6KA4, RSPH3, RUNX1, RUNX1T1, RUSC1,
RXRB, S100PBP, SAMD5, SAR1A, SCRT2, SEMA6A, SEPTIN6, SERTAD1, SFPQ, SFXN5, SGSM2, SHISA9, SLC1A2, SLC1A3, SLC25A29, SLITRK5, SMG1, SMTN, SNX2, SNX30, SOCS7, SORBS3, SORD, SOX6, SPRED3,
SPRTN, SPRY1, SPRY3, STK40, STOX2, SYT13, SYT14, TCF25, TCF7L1, TENM4, TERT, TLE4, TLN2, TMED7, TMEM64, TOB1, TOR1B, TP73, TRAF4, TRERF1, TRIM27, TRIM3, TRIM46, TSR1, TYRO3,
UBD, UBE2K, UBFD1, UCKL1, USP47, VAMP2, VEZT, VGLL4, VWA5B1, WBP2, WDR26, WDR91, WIPF2, WWC2, WWTR1, XIAP, XPO1, YPEL3, YWHAG, ZBTB20, ZC3H10, ZDHHC18, ZEB1, ZFHX4, ZFP69B,
ZNF462, ZNF804B, ZSWIM6
